Organism: Mus musculus
Source: Gene Ontology annotations
Aspect: biological process
Evidence codes: IEA electronic annotation; IMP mutant phenotype; ISO sequence orthology

Genes annotated directly (2):
- Ptprc (protein tyrosine phosphatase receptor type C): involved in, IEA; ISO
- Ptpn2 (protein tyrosine phosphatase, non-receptor type 2): involved in, IMP PMID:17210636; ISO

GO term: negative regulation of interleukin-4-mediated signaling pathway
Any process that stops, prevents or reduces the frequency, rate or extent of interleukin-4-mediated signaling pathway.
Identifier: GO:1902215
Synonyms: down regulation of IL-4-mediated signaling pathway; down regulation of interleukin-4-mediated signaling pathway; down regulation of interleukin-4-mediated signalling pathway; down-regulation of IL-4-mediated signaling pathway; down-regulation of interleukin-4-mediated signaling pathway; down-regulation of interleukin-4-mediated signalling pathway
Parent terms: is a negative regulation of cytokine-mediated signaling pathway; is a regulation of interleukin-4-mediated signaling pathway
Regulates: negatively regulates interleukin-4-mediated signaling pathway
